Set: abnormal lens morphology
Species: Mus musculus (genes given as human orthologs)
Database: Harmonizome dataset MPO Gene-Phenotype Associations
Description: any structural anomaly of the transparent structure of the eye responsible for focusing light rays (Mammalian Phenotype Ontology, MP_0001303)
Link: http://www.informatics.jax.org/searches/Phat.cgi?id=MP:0001303
Set type: phenotype
Association: gene-phenotype associations from phenotyping studies of knockout mice
Measurement: association by various assays depending on phenotype

Genes (186):
HSD17B4 SMAD2 NCAPH GLRX SIX5 PATL2 BCAR3 COL4A5 ABL1 HS2ST1 AGL FGF9 RXRA USP42 SOX1 LMX1B TGFA AFF1 POU2F1 BFSP2 IGF2 NHS RDH10 TRIM45 CEP41
GJA8 CASP3 DPP9 PEX7 MITF CRYAA BMAL1 RAB23 MED1 PXDN AGAP1 PITX3 EDAR BFSP1 VSX2 FAT1 RETREG3 SLC20A2 SETMAR MAPT FOXC1 FIGN BRD1 CDKN1C MSX2
CPOX SPNS2 TBC1D20 ABI2 ALKBH1 ARHGEF4 RPL24 PIK3C3 COL4A3 FHL1 FBXO47 MYBBP1A GMNN MYCN TBC1D32 COL4A2 CSK RARB GAS1 NUBP1 CRYGS CRYBA2 APAF1 ANK2 PITX2
FOXC2 KLKB1 RYBP OTX1 ALDH1A3 NECTIN1 LGR4 ADAM17 OTX2 TCF7L1 ABCD1 MBNL1 MIP COL2A1 MAF ACT CASP6 NECTIN3 CRYAB LIM2 PCBD1 SIRT1 BMP4 NKIRAS2 MCPH1
NSUN2 DSG1 MAB21L1 RGN MYH9 OAT RB1 DLG1 TCF7 GJA1 NSDHL FOXE3 SREBF2 AP3B1 PROX1 CDC14B ATRAID CRYBA1 NR1D2 RAX LHX2 BRD4 TGFB2 GRIP1 EPHA2
CRYGD BIN3 TDRD7 CDKN2A NCOA6 PYGO2 CASR SELENOF BRAF NAT1 ZNRF3 EGFR AGPS DOCK5 GGT1 SLC30A4 CTNNB1 GPR161 SPARC COL4A1 CRYGC GPX1 HIP1 ZIC3 ALDH3A2
CRYGA CCN3 NDUFS4 TFAP2A MAB21L2 DMD NID1 GSTA3 BMP7 SORD PPP1R13L NRCAM FGF10 DNASE2B MEIS1 PAX6 ZNF182 NDRG1 HSF4 GNPAT ARVCF DSTN GJE1 CDH23 CRYBB2
NDST1 CRIM1 ATF4 MYO10 PKNOX1 TMC1 CRYGB FABP3 EHD1 DCTN5 BUB1B
